microRNA set: GO0000079 regulation of cyclin dependent protein kinase activity
Species: Rattus norvegicus
Database: miEAA, miRWalk GO mature

microRNAs (1):
rno-miR-208a-3p
